SMAD2 (Homo sapiens): relations recorded in curated interaction databases

SMAD2 interacts with ABTB1 (BIND/IntAct/BioGRID) [PMID 15231748]; ACVR1B (BioGRID/HPRD) [PMID 9892009, 30891432]; ACVR2B (BioGRID) [PMID 11094085]; AFDN (BIND/IntAct/BioGRID/HPRD) [PMID 15231748]; AKAP8L (IntAct) [PMID 20195357]; AKT1 (IntAct/BioGRID/HPRD) [PMID 16362038, 24412244]; ALG3 (HPRD) [PMID 15761153]; ANAPC10 (BIND/BioGRID/HPRD) [PMID 15144564]; ANAPC2 (IntAct/BioGRID/HPRD) [PMID 15231748]; ANK3 (BIND/IntAct/BioGRID/HPRD) [PMID 15231748, 20195357]; ANP32B (IntAct/BioGRID) [PMID 20195357]; ANP32E (IntAct/BioGRID) [PMID 20195357]; ANTXR2 (IntAct/BioGRID/HPRD) [PMID 15231748]; AP1B1 (BIND/HPRD) [PMID 15231748]; AP1M1 (BioGRID) [PMID 35831314]; APPBP2 (HPRD) [PMID 15231748]; ARFGAP3 (BIND/HPRD) [PMID 15761153]; ARHGEF1 (BIND) [PMID 15761153]; ARHGEF6 (BIND/HPRD) [PMID 15761153]; ARHGEF7 (BIND) [PMID 15761153]; ARID1A (BioGRID) [PMID 18003620]; ARID1B (BioGRID) [PMID 16751102, 35831314]; ARL4D (BIND/HPRD) [PMID 15761153]; ASH2L (BioGRID) [PMID 27703004]; ATAD3B (BioGRID) [PMID 18729074].
SMAD2 interacts with ATF3 (BioGRID) [PMID 20930144]; ATP1A1 (IntAct) [PMID 20195357]; ATP1B1 (IntAct) [PMID 20195357]; ATP5ME (IntAct/BioGRID) [PMID 20195357]; ATP6V1D (IntAct) [PMID 20195357]; AXIN1 (HPRD) [PMID 11438668]; BAZ1A (IntAct/BioGRID/HPRD) [PMID 15231748]; BCL7A (BioGRID) [PMID 27703004]; BECN1 (BioGRID) [PMID 28205554]; BEX3 (IntAct) [PMID 20195357]; BLTP1 (IntAct) [PMID 20195357]; BPTF (BioGRID) [PMID 18974875]; BRCA1 (BIND) [PMID 15735739]; BRCA2 (BioGRID) [PMID 12165866]; BTBD2 (IntAct/BioGRID/HPRD) [PMID 15231748]; BTBD9 (BioGRID) [PMID 33961781]; BUB3 (IntAct/BioGRID) [PMID 18729074]; C1orf116 (IntAct/BioGRID) [PMID 18729074]; C22orf46P (BioGRID) [PMID 15231748]; CAD (IntAct/BioGRID) [PMID 18729074]; CALM2 (IntAct) [PMID 20195357]; CAMK2A (IntAct/BioGRID/HPRD) [PMID 11027280, 25241761]; CAMK2G (BioGRID) [PMID 11027280]; CAV1 (BioGRID) [PMID 11102446]; CCDC25 (IntAct) [PMID 20195357].
SMAD2 interacts with CCNF (BioGRID) [PMID 36114006]; CCT6A (IntAct/BioGRID) [PMID 18729074]; CDC16 (BioGRID) [PMID 11691834]; CDC27 (BioGRID/HPRD) [PMID 11691834, 33961781]; CDC40 (BIND/HPRD) [PMID 15761153]; CDIPT (HPRD) [PMID 19135894]; CDK2 (BIND/BioGRID) [PMID 15241418]; CDK4 (BIND/BioGRID/HPRD) [PMID 15241418]; CDK8 (BioGRID) [PMID 19914168]; CDK9 (BioGRID) [PMID 19914168]; CENPV (BioGRID) [PMID 15761153]; CGA (BioGRID) [PMID 33961781]; CHGB (IntAct) [PMID 20195357]; CHUK (IntAct/DIP/BioGRID) [PMID 18268325]; CISH (BIND/IntAct/BioGRID/HPRD) [PMID 15231748]; CITED2 (BioGRID) [PMID 16619037]; CLTA (IntAct) [PMID 20195357]; COPS5 (IntAct/BioGRID/HPRD) [PMID 15231748]; CORO2A (IntAct/BioGRID) [PMID 24412244]; CPSF7 (IntAct/BioGRID) [PMID 18729074]; CREBBP (BIND/IntAct/BioGRID) [PMID 9679056, 15231748, 15750622, 16751102, 17283070, 18003620 and 4 more]; CSH1 (BIND/IntAct/BioGRID) [PMID 15231748]; CSH2 (BIND/IntAct/BioGRID) [PMID 15231748]; CSNK1D (IntAct/BioGRID) [PMID 18729074, 19139564]; CTDSP1 (IntAct/DIP) [PMID 16882717].
SMAD2 interacts with CTDSPL (IntAct/DIP) [PMID 16882717]; CTNNB1 (BioGRID/HPRD) [PMID 12000714, 20571128, 23246962, 27684187, 35831314]; CUL4A (BioGRID) [PMID 30945288]; CUL4B (BioGRID) [PMID 30945288]; CUL5 (IntAct/BioGRID/HPRD) [PMID 15231748]; CYLC2 (IntAct/BioGRID) [PMID 24412244]; CYP11A1 (BIND/IntAct/BioGRID/HPRD) [PMID 15231748]; DAB2 (IntAct/BioGRID/HPRD) [PMID 11387212]; DCAF6 (BIND) [PMID 15761153]; DCAF7 (IntAct/BioGRID) [PMID 18729074]; DCUN1D1 (IntAct/BioGRID/HPRD) [PMID 15231748]; DDX1 (IntAct) [PMID 20195357]; DDX3Y (BioGRID) [PMID 18729074]; DENND2B (BIND/IntAct/BioGRID/HPRD) [PMID 15231748]; DGKA (IntAct/BioGRID) [PMID 18729074]; DHX8 (IntAct/BioGRID) [PMID 18729074]; DLX4 (IntAct) [PMID 21297662]; DNAJA2 (IntAct/BioGRID) [PMID 18729074]; DNAJB5 (IntAct/BioGRID) [PMID 23414517]; DNAJC7 (BIND/IntAct/BioGRID/HPRD) [PMID 15231748]; DOCK8 (BIND/IntAct/BioGRID) [PMID 15231748]; DOCK9 (IntAct/BioGRID) [PMID 18729074]; DPP10 (IntAct) [PMID 20195357]; DRAP1 (IntAct) [PMID 20195357]; DVL1 (BioGRID/HPRD) [PMID 12650946, 15888125].
SMAD2 interacts with DYNC1H1 (BioGRID/HPRD) [PMID 15231748]; DYNC1I1 (IntAct) [PMID 20195357]; DYRK1A (IntAct/BioGRID) [PMID 30773093, 35914814]; EEF1A1 (BIND/IntAct/BioGRID/HPRD) [PMID 15231748]; EID2 (BioGRID/HPRD) [PMID 14612439]; EIF3D (IntAct) [PMID 20195357]; EIF3L (BIND/IntAct/BioGRID/HPRD) [PMID 15231748]; EIF4A2 (IntAct) [PMID 20195357]; EIF5B (IntAct) [PMID 20195357]; ELAC2 (BioGRID) [PMID 16636667]; ELAVL1 (BioGRID) [PMID 19322201]; EP300 (BIND/BioGRID/HPRD) [PMID 9679056, 10199400, 11264182, 11371641, 12237408, 15623506 and 1 more]; EPB41L5 (IntAct/BioGRID) [PMID 18729074]; EPHB6 (IntAct) [PMID 20195357]; ERBIN (IntAct/BioGRID) [PMID 12650946, 17591701, 18003620, 18729074]; ERC1 (IntAct) [PMID 20195357]; ERCC3 (IntAct) [PMID 20195357]; ESF1 (IntAct) [PMID 20195357]; ESR1 (BioGRID/HPRD) [PMID 11555647, 20207742]; ESR2 (HPRD) [PMID 11555647]; ETV4 (BioGRID) [PMID 21613609]; EZH2 (BioGRID) [PMID 30779601, 31130994]; FAM161B (BIND/IntAct/BioGRID) [PMID 15231748]; FAM83G (IntAct/BioGRID) [PMID 18729074]; FBN2 (BIND/HPRD) [PMID 15231748].
SMAD2 interacts with FBP2 (IntAct/BioGRID) [PMID 24412244]; FBXO3 (BIND) [PMID 15761153]; FHL1 (BioGRID) [PMID 19139564]; FHL2 (BioGRID) [PMID 19139564]; FHL3 (BioGRID) [PMID 19139564]; FLOT1 (BioGRID) [PMID 33961781]; FLOT2 (BioGRID) [PMID 33961781]; FOS (IntAct) [PMID 20195357]; FOXG1 (HPRD) [PMID 11387330]; FOXH1 (BIND/IntAct/BioGRID/HPRD) [PMID 9288972, 9389648, 9702198, 9858566, 10199400, 10938097 and 7 more]; FOXO3 (HPRD) [PMID 15084259]; FRRS1L (BIND) [PMID 15761153]; FYN (BioGRID) [PMID 33961781]; GATAD2B (BIND/IntAct/BioGRID/HPRD) [PMID 15231748]; GFAP (IntAct) [PMID 20195357]; GFER (IntAct/BioGRID) [PMID 21988832]; GFM2 (IntAct) [PMID 20195357]; GLI1 (BioGRID) [PMID 24739390]; GLI2 (IntAct) [PMID 25670079]; GLI3 (HPRD) [PMID 9843199]; GNAS (IntAct) [PMID 20195357]; GRIP1 (BIND) [PMID 15761153]; GRIPAP1 (HPRD) [PMID 15761153]; GSC (BIND/HPRD) [PMID 15761153]; GSK3A (BioGRID) [PMID 27684187].
SMAD2 interacts with GTF2I (BioGRID/HPRD) [PMID 16055724]; GTF2IRD1 (BioGRID) [PMID 16055724]; GTF3C2 (BioGRID) [PMID 27703004]; GTF3C6 (BioGRID) [PMID 27703004]; HCFC1 (BioGRID) [PMID 27703004]; HDAC1 (BioGRID/HPRD) [PMID 10199400, 11226163, 14699069, 31130994, 35831314]; HDAC2 (IntAct/BioGRID) [PMID 20195357, 30737378]; HDAC3 (IntAct) [PMID 19032343]; HDAC4 (BioGRID) [PMID 27684187]; HECTD3 (IntAct) [PMID 20195357]; HGS (BioGRID/HPRD) [PMID 11094085]; HINT3 (BioGRID) [PMID 33961781]; HIPK2 (BioGRID/HPRD) [PMID 12874272]; HMGA2 (BioGRID) [PMID 35831314]; HMGN3 (IntAct) [PMID 20195357]; HNRNPA3 (IntAct) [PMID 20195357]; HOXA13 (HPRD) [PMID 16087734]; HOXA9 (HPRD) [PMID 11042172]; HOXD13 (HPRD) [PMID 16087734]; HSD17B3 (IntAct/BioGRID) [PMID 24412244]; HSPA1A (IntAct) [PMID 18729074]; HSPA1B (IntAct) [PMID 18729074]; HSPA4 (BioGRID) [PMID 18729074]; HSPD1 (IntAct) [PMID 20195357]; HUWE1 (HPRD) [PMID 15231748].
SMAD2 interacts with HYAL2 (BioGRID) [PMID 27845895]; IFT57 (IntAct) [PMID 20195357]; IL1RAP (IntAct) [PMID 20195357]; ING2 (BioGRID) [PMID 18334480]; INSR (BioGRID/HPRD) [PMID 9092546]; IRAK2 (BIND/HPRD) [PMID 15761153]; IRF3 (BioGRID) [PMID 14729983]; IRF7 (BioGRID) [PMID 14729983]; ITCH (BioGRID) [PMID 15350225]; ITGB4 (IntAct/BioGRID) [PMID 18729074]; JUN (IntAct/BioGRID/HPRD) [PMID 11371641, 20195357, 25609649]; KAT2A (BioGRID) [PMID 15009097]; KAT2B (BioGRID/HPRD) [PMID 11058129, 15009097, 22995475, 34576109]; KDM6B (BioGRID) [PMID 20571128]; KHDRBS1 (BIND/IntAct/BioGRID/HPRD) [PMID 15231748]; KIF5B (IntAct) [PMID 20195357]; KLF5 (IntAct/BioGRID) [PMID 18729074, 19419955]; KMT2C (BioGRID) [PMID 27703004]; KPNB1 (BIND/IntAct/BioGRID/HPRD) [PMID 15231748]; LAMA5 (BIND/IntAct/BioGRID/HPRD) [PMID 15231748]; LATS2 (BioGRID) [PMID 28205554]; LCK (BioGRID) [PMID 16806069]; LDLRAD4 (IntAct/BioGRID) [PMID 26186194, 28514442, 33961781]; LEF1 (BioGRID/HPRD) [PMID 10890911, 15750622]; LEMD3 (BIND/IntAct/BioGRID/HPRD) [PMID 15489854, 18729074, 33961781].
SMAD2 interacts with LHX9 (BIND/HPRD) [PMID 15761153]; LITAF (BIND/HPRD) [PMID 15231748]; LMO2 (BIND/HPRD) [PMID 15761153]; LRPAP1 (IntAct) [PMID 20195357]; MAP2K1 (IntAct/BioGRID) [PMID 24412244]; MAP2K3 (BIND) [PMID 15761153]; MAPK1 (HPRD) [PMID 10197981]; MAPK3 (HPRD) [PMID 12193595]; MAPK8 (HPRD) [PMID 15326485]; MAPK9 (HPRD) [PMID 15326485]; MAPT (BioGRID) [PMID 24964035]; MCF2L (IntAct) [PMID 20195357]; MECOM (BioGRID) [PMID 15849193]; MED15 (IntAct/BioGRID/HPRD) [PMID 12167862, 27703004]; MED16 (BioGRID) [PMID 27703004]; MED17 (BioGRID) [PMID 27703004]; MED19 (BioGRID) [PMID 27703004]; MED20 (BioGRID) [PMID 27703004]; MED22 (BioGRID) [PMID 27703004]; MED24 (IntAct/BioGRID) [PMID 12167862]; MED25 (BioGRID) [PMID 27703004]; MED31 (BioGRID) [PMID 27703004]; MED4 (BioGRID) [PMID 27703004]; MED6 (IntAct/BioGRID/HPRD) [PMID 12167862]; MED9 (BioGRID) [PMID 27703004].
SMAD2 interacts with MEF2A (BioGRID/HPRD) [PMID 11160896]; MEF2C (BioGRID/HPRD) [PMID 11160896]; MEN1 (BioGRID) [PMID 27703004]; METTL14 (BioGRID) [PMID 29489750]; METTL3 (BioGRID) [PMID 29489750]; MFN2 (IntAct) [PMID 18729074]; MKS1 (IntAct) [PMID 20195357]; MTA2 (BioGRID) [PMID 35831314]; MTCH1 (IntAct) [PMID 18729074]; MTMR4 (IntAct/BioGRID) [PMID 20061380, 28675297]; MYC (BioGRID/HPRD) [PMID 11804592, 28205554]; MYO18A (IntAct) [PMID 20195357]; MYO5A (IntAct) [PMID 20195357]; MYOCD (BioGRID) [PMID 16224064]; NAA15 (BioGRID) [PMID 35831314]; NAGK (IntAct/BioGRID/HPRD) [PMID 15231748]; NAP1L1 (IntAct) [PMID 20195357]; NCOA3 (BioGRID) [PMID 16751102, 18003620, 35831314]; NCOA6 (BIND/IntAct/BioGRID/HPRD) [PMID 15231748]; NEDD4 (BioGRID) [PMID 15496141]; NEDD4L (IntAct/BioGRID) [PMID 15231748, 15496141, 19917253, 26555259]; NEDD9 (BioGRID/HPRD) [PMID 11118211]; NEFM (IntAct/BioGRID) [PMID 20195357]; NFIA (BioGRID) [PMID 18215124]; NFYC (BioGRID) [PMID 12023901].
SMAD2 interacts with NOTCH4 (BioGRID/HPRD) [PMID 16007227]; NUAK2 (BIND/HPRD) [PMID 15761153]; NUP153 (HPRD) [PMID 12191473]; NUP214 (BioGRID/HPRD) [PMID 12191473, 12917407]; OGT (BioGRID) [PMID 27703004]; OLIG1 (IntAct) [PMID 18923419]; OPA1 (IntAct/BioGRID) [PMID 18729074]; OPTN (BioGRID) [PMID 33545068]; OS9 (BIND/IntAct/BioGRID/HPRD) [PMID 15231748]; OTUB1 (BioGRID) [PMID 24071738]; OVOL2 (BioGRID) [PMID 35484112]; PAK1 (BIND/HPRD) [PMID 15761153]; PAPOLA (IntAct/BioGRID) [PMID 15231748]; PAPPA (BIND/IntAct/BioGRID/HPRD) [PMID 15231748]; PARD3 (BioGRID) [PMID 12650946]; PARP1 (BioGRID) [PMID 35831314]; PAXBP1 (IntAct) [PMID 20195357]; PAXIP1 (BIND/IntAct/BioGRID) [PMID 15231748]; PBDC1 (IntAct) [PMID 20195357]; PCBP1 (BioGRID) [PMID 27684187]; PCID2 (IntAct/BioGRID) [PMID 18729074]; PEX19 (IntAct/BioGRID) [PMID 15231748]; PIAS3 (BioGRID/HPRD) [PMID 14691252]; PIAS4 (BioGRID/HPRD) [PMID 12815042, 12904571]; PIK3CA (BioGRID) [PMID 16806069].
SMAD2 interacts with PIN1 (BioGRID) [PMID 19122240, 19920136]; PKHD1 (BioGRID) [PMID 12650946]; PLEKHA4 (BioGRID) [PMID 31091453]; PLIN3 (BIND/IntAct/BioGRID/HPRD) [PMID 15231748]; PML (BIND/BioGRID/HPRD) [PMID 15356634, 35831314]; POLR3D (IntAct) [PMID 20195357]; POU2AF1 (IntAct/BioGRID) [PMID 20211142]; PPAN (IntAct) [PMID 20195357]; PPM1A (IntAct/HPRD) [PMID 16751101]; PPP1R9B (IntAct) [PMID 20195357]; PPP2R1A (IntAct/BioGRID/HPRD) [PMID 15231748]; PPP2R2B (BIND) [PMID 15761153]; PPP2R2D (BIND) [PMID 15761153]; PRDM16 (BioGRID) [PMID 19049980]; PREX2 (IntAct) [PMID 20195357]; PRKAR1A (IntAct/BioGRID/HPRD) [PMID 15231748]; PRKDC (BioGRID) [PMID 35831314]; PRKN (BioGRID) [PMID 35256949]; PRMT5 (IntAct) [PMID 19032343]; PSAP (BIND/IntAct/BioGRID/HPRD) [PMID 15231748]; PSG9 (IntAct/BioGRID/HPRD) [PMID 15231748]; PSMD11 (IntAct/BioGRID/HPRD) [PMID 15231748]; PSMD8 (IntAct/BioGRID) [PMID 15231748]; PSPC1 (IntAct/BioGRID) [PMID 18729074]; PTMS (IntAct/BioGRID) [PMID 20195357].
SMAD2 interacts with RAB34 (BIND) [PMID 15761153]; RAB38 (BIND/HPRD) [PMID 15761153]; RAB7A (BioGRID) [PMID 34432599]; RAN (BIND/IntAct) [PMID 15761153, 20195357]; RANBP3 (IntAct) [PMID 21960005]; RANBP6 (IntAct/BioGRID) [PMID 15231748]; RANBP9 (IntAct/BioGRID/HPRD) [PMID 15231748]; RARB (BIND/IntAct/BioGRID/HPRD) [PMID 15231748]; RASA1 (IntAct/BioGRID) [PMID 24412244]; RASD2 (BIND/HPRD) [PMID 15761153]; RASL12 (BIND/HPRD) [PMID 15761153]; RBBP5 (BioGRID) [PMID 27566588]; RBM14 (BioGRID) [PMID 35831314]; RCL1 (HPRD) [PMID 15231748]; RELA (BioGRID) [PMID 35831314]; RELB (BioGRID) [PMID 29146913]; RGCC (BioGRID) [PMID 21990365]; RGS3 (BIND) [PMID 15761153]; RHEBL1 (BIND/HPRD) [PMID 15761153]; RHOA (IntAct/BioGRID) [PMID 20195357]; RHOBTB1 (BIND) [PMID 15761153]; RHOD (BIND/HPRD) [PMID 15761153]; RHOJ (BIND/HPRD) [PMID 15761153]; RIGI (BioGRID) [PMID 32513696]; RIMS1 (IntAct) [PMID 20195357].
SMAD2 interacts with RIN1 (IntAct/BioGRID) [PMID 18729074]; RIT1 (BIND) [PMID 15761153]; RNF111 (BioGRID) [PMID 17510063, 17591695, 18451154, 23530056]; RNF123 (IntAct/BioGRID/HPRD) [PMID 15231748]; RNPC3 (IntAct/BioGRID) [PMID 15231748]; ROCK1 (BIND/IntAct/BioGRID) [PMID 15231748]; RPL30 (IntAct) [PMID 20195357]; RPL9 (IntAct) [PMID 20195357]; RPL9P7 (IntAct) [PMID 20195357]; RPL9P8 (IntAct) [PMID 20195357]; RPS14 (BIND/IntAct/BioGRID/HPRD) [PMID 15231748]; RPS27A (BIND/BioGRID) [PMID 15231748, 15761153]; RPS3A (IntAct) [PMID 20195357]; RSF1 (IntAct) [PMID 20195357]; RUNX1 (BioGRID) [PMID 10531362]; RUNX2 (BioGRID/HPRD) [PMID 10531362]; RUNX3 (BioGRID) [PMID 10531362]; RXRA (BIND/IntAct/BioGRID/HPRD) [PMID 15231748]; S100A1 (IntAct) [PMID 20195357]; S100A4 (BioGRID) [PMID 20070253]; SEMA6A (IntAct) [PMID 20195357]; SENP2 (IntAct) [PMID 20195357]; SF3B2 (IntAct) [PMID 20195357]; SGSH (BioGRID) [PMID 33961781]; SH2D2A (BioGRID) [PMID 16806069].
SMAD2 interacts with SIK3 (IntAct/BioGRID) [PMID 18729074]; SKI (BIND/IntAct/BioGRID) [PMID 10485843, 10575014, 10811875, 12034730, 12732634, 12764135 and 13 more]; SKIL (BIND/IntAct/BioGRID/HPRD) [PMID 10531062, 11691834, 12426322, 12764135, 15231748, 16959829 and 5 more]; SKOR2 (HPRD) [PMID 16200078]; SLC25A3 (IntAct/BioGRID) [PMID 18729074]; SLC25A5 (IntAct/BioGRID) [PMID 18729074]; SLC25A6 (IntAct/BioGRID) [PMID 18729074]; SMAD1 (BioGRID) [PMID 9111321, 18729074, 28205554]; SMAD3 (BIND/IntAct/BioGRID/HPRD) [PMID 9111321, 9311995, 12543979, 12700238, 15356634, 15761153 and 11 more]; SMAD4 (BIND/IntAct/BioGRID/HPRD) [PMID 9111321, 9288972, 9311995, 9346908, 9346966, 9389648 and 58 more]; SMAD5 (BioGRID) [PMID 18729074]; SMAD6 (BioGRID) [PMID 9256479]; SMAD7 (BioGRID) [PMID 17438144, 26555259]; SMAD9 (BIND/IntAct/BioGRID/HPRD) [PMID 15231748, 33961781]; SMARCA4 (BioGRID) [PMID 16751102, 18003620, 35831314]; SMARCC1 (IntAct/BioGRID) [PMID 16751102, 18003620, 20195357, 35831314]; SMARCC2 (BioGRID) [PMID 16751102, 18003620, 35831314]; SMARCD2 (BioGRID) [PMID 27703004]; SMPDL3B (BioGRID) [PMID 33961781]; SMURF1 (BIND/IntAct/BioGRID) [PMID 15221015, 15231748, 20207742]; SMURF2 (BIND/IntAct/DIP/BioGRID/HPRD) [PMID 11016919, 11158580, 11389444, 15221015, 15231748, 15761153 and 9 more]; SNAPIN (BIND/IntAct/BioGRID/HPRD) [PMID 15231748]; SNF8 (BioGRID) [PMID 35831314]; SNIP1 (BioGRID/HPRD) [PMID 10887155]; SNRNP200 (IntAct) [PMID 20195357].
SMAD2 interacts with SNRNP70 (IntAct/BioGRID/HPRD) [PMID 15231748]; SNW1 (BIND/IntAct/BioGRID/HPRD) [PMID 11278756, 18729074]; SNX27 (BioGRID) [PMID 34315543]; SOD1 (IntAct/BioGRID) [PMID 20195357]; SORBS1 (IntAct) [PMID 20195357]; SOX9 (BioGRID) [PMID 15623506]; SP1 (BioGRID/HPRD) [PMID 10878024, 11013220, 11114293, 15339794, 22227581]; SPART (IntAct) [PMID 20195357]; SPTBN1 (BioGRID) [PMID 12543979]; SQOR (IntAct/BioGRID) [PMID 18729074]; SQSTM1 (BIND/HPRD) [PMID 15761153]; SRI (IntAct/BioGRID/HPRD) [PMID 15231748]; SRSF11 (IntAct) [PMID 20195357]; SRSF5 (IntAct) [PMID 20195357]; ST13 (BIND/IntAct/BioGRID/HPRD) [PMID 15231748]; STAG1 (BIND/HPRD) [PMID 15231748]; STAMBP (HPRD) [PMID 14728725]; STAMBPL1 (HPRD) [PMID 14728725]; STRAP (BioGRID/HPRD) [PMID 10757800]; STUB1 (BioGRID/HPRD) [PMID 14701756]; SUB1 (BioGRID) [PMID 35831314]; SUPT6H (IntAct) [PMID 20195357]; SURF6 (IntAct) [PMID 20195357]; SYT1 (IntAct/BioGRID) [PMID 20195357]; TAF1 (BioGRID) [PMID 27703004].
SMAD2 interacts with TAF2 (BioGRID) [PMID 27703004]; TAF3 (IntAct/BioGRID) [PMID 20195357, 27703004]; TAF5 (BioGRID) [PMID 27703004]; TAF6 (BioGRID) [PMID 27703004]; TBC1D1 (BIND/IntAct/BioGRID/HPRD) [PMID 15231748]; TCEAL6 (IntAct) [PMID 20195357]; TCF12 (BioGRID) [PMID 21828274]; TERF1 (IntAct) [PMID 20195357]; TFCP2 (IntAct) [PMID 20195357]; TGFBR1 (BIND/IntAct/BioGRID) [PMID 8980228, 9311995, 9346908, 9346966, 9463378, 11102446 and 8 more]; TGFBR2 (BioGRID) [PMID 9463378, 35721120]; TGFBRAP1 (HPRD) [PMID 11278302]; TGIF1 (BioGRID/HPRD) [PMID 10199400, 11371641, 16916642, 18511908]; TGM2 (IntAct/BioGRID/HPRD) [PMID 15231748]; TGOLN2 (BioGRID) [PMID 35696571]; TMED8 (BioGRID) [PMID 33961781]; TMOD1 (BioGRID) [PMID 33961781]; TNNT1 (BIND/HPRD) [PMID 15761153]; TNRC6B (IntAct) [PMID 20195357]; TOP1 (IntAct) [PMID 20195357]; TP53 (IntAct/BioGRID/HPRD) [PMID 12732139, 19345189, 19580641, 25241761, 25670079]; TP63 (IntAct) [PMID 19345189, 21741598]; TP73 (HPRD) [PMID 12732139]; TPR (IntAct) [PMID 20195357]; TPT1 (IntAct) [PMID 20195357].
SMAD2 interacts with TRIM28 (BioGRID) [PMID 29955894, 32402252]; TRIM33 (IntAct/BioGRID) [PMID 16751102, 18003620, 19135894, 20603019, 22196728, 23788427 and 1 more]; TRIM35 (BIND) [PMID 15761153]; TRIM62 (BIND/IntAct/BioGRID/HPRD) [PMID 15231748]; TRIM67 (BioGRID) [PMID 36215168]; TRMO (IntAct/BioGRID) [PMID 24412244]; TSC2 (BioGRID/HPRD) [PMID 15066998]; TSPYL2 (IntAct) [PMID 20195357]; TUBA1B (IntAct/BioGRID) [PMID 20195357]; TUBA4A (IntAct) [PMID 20195357]; U2AF2 (IntAct/BioGRID) [PMID 18729074]; UBA52 (BIND/IntAct/BioGRID) [PMID 15231748, 15761153]; UBB (BioGRID) [PMID 15231748, 15761153]; UBC (IntAct/BioGRID) [PMID 15231748, 15761153, 22045334]; UBR5 (IntAct/BioGRID/HPRD) [PMID 15231748]; UCHL1 (BioGRID) [PMID 32371398]; UCHL5 (BioGRID) [PMID 16027725]; UHMK1 (BIND) [PMID 15761153]; USP15 (BioGRID) [PMID 21947082, 22344298, 26455393, 36213818]; USP2 (BioGRID) [PMID 29490279]; USP7 (BioGRID) [PMID 31130994]; USP9X (BioGRID/HPRD) [PMID 19135894]; VAMP1 (BIND) [PMID 15761153]; WASHC4 (BIND/IntAct/BioGRID) [PMID 15231748]; WDR82 (BioGRID) [PMID 27703004].
SMAD2 interacts with WRNIP1 (IntAct/BioGRID) [PMID 18729074]; WWP1 (BioGRID) [PMID 15221015, 15359284]; WWP2 (BIND/IntAct/BioGRID) [PMID 15761153, 18729074, 21258410]; XPA (IntAct/BioGRID) [PMID 24412244]; XRCC6 (BioGRID) [PMID 35831314]; YAF2 (BioGRID) [PMID 27684187]; YAP1 (BioGRID) [PMID 27292796]; YY1 (IntAct/BioGRID) [PMID 12808092, 18729074]; ZEB1 (BioGRID/HPRD) [PMID 12743038]; ZEB2 (IntAct/BioGRID/HPRD) [PMID 10400677, 12743038, 15231748]; ZFR (IntAct) [PMID 20195357]; ZFYVE9 (BIND/IntAct/BioGRID/HPRD) [PMID 9865696, 10615055, 11094085, 15231748, 15356634, 15613484 and 5 more]; ZMYND11 (IntAct/BioGRID/HPRD) [PMID 15231748]; ZNF106 (IntAct) [PMID 20195357]; ZNF41 (BIND/IntAct/BioGRID/HPRD) [PMID 15231748]; ZNF510 (IntAct/BioGRID) [PMID 24412244]; ZNF8 (HPRD) [PMID 12370310]; ZNHIT6 (BIND/IntAct/BioGRID/HPRD) [PMID 15231748].
SMAD2 is in a complex with ARID1B (CORUM) [PMID 16751102]; CREBBP (CORUM) [PMID 11752591, 16751102, 17283070, 17719560]; FOXH1 (CORUM) [PMID 9389648, 10199400]; HDAC1 (CORUM) [PMID 10199400, 11752591]; LEMD3 (CORUM) [PMID 23779087]; NCOA3 (CORUM) [PMID 16751102]; NCOR1 (CORUM) [PMID 10485843]; PML (CORUM) [PMID 15356634]; SKI (CORUM) [PMID 10485843, 11752591, 17283070]; SMAD3 (IntAct/CORUM) [PMID 14681455, 15356634, 16322555, 16751102, 35359452]; SMAD4 (IntAct/CORUM) [PMID 9389648, 10199400, 11752591, 14681455, 15871923, 16123801 and 5 more]; SMARCA4 (CORUM) [PMID 11752591, 16751102, 17719560]; SMARCC1 (CORUM) [PMID 16751102]; SMARCC2 (CORUM) [PMID 16751102]; TGIF1 (CORUM) [PMID 9389648, 10199400]; TRIM33 (CORUM) [PMID 16751102]; WWTR1 (CORUM) [PMID 18568018]; ZFYVE9 (CORUM) [PMID 15356634].